AC 55649
Homo sapiens, Probes & Drugs

Targets (8):
- KMT2A (lysine methyltransferase 2A): biochemical pActivity 4.45
- MEN1 (menin 1): biochemical pActivity 4.45
- MTOR (mechanistic target of rapamycin kinase): cellular pActivity 4.63
- FBXO3 (F-box protein 3): biochemical pActivity 4.78
- RARB (retinoic acid receptor beta): agonist; biochemical pActivity 7.1; cellular pActivity 6.3
- ALDH1A1 (aldehyde dehydrogenase 1 family member A1): biochemical pActivity 4.62
- RARA (retinoic acid receptor alpha): cellular pActivity 5.6
- MAPT (microtubule associated protein tau): biochemical pActivity 5.15
